Organism: Rattus norvegicus
Source: miEAA, GO Annotations indirect mature

microRNAs (7):
- rno-let-7a-5p
- rno-miR-1-3p
- rno-miR-150-5p
- rno-miR-181d-3p
- rno-miR-21-5p
- rno-miR-290
- rno-miR-342-3p

microRNA set: regulation of cardiac muscle contraction (GO:0055117)
